Phoneutria nigriventer: curated Gene Ontology annotations
Source: UniProt-GOA
Evidence codes: EXP inferred from experiment; IDA direct assay; ISS sequence or structural similarity

extracellular region (cellular component, GO:0005576)
- P29425 (Delta-ctenitoxin-Pn2a): located in, EXP PMID:1397265
- P86303 (Tachykinin-like peptide-VI): located in, IDA PMID:15573368
- P86299 (Tachykinin-like peptide-II): located in, IDA PMID:15573368
- P86308 (Tachykinin-like peptide-XI): located in, IDA PMID:15573368
- P86309 (Tachykinin-like peptide-XII): located in, IDA PMID:15573368
- P83996 (U17-ctenitoxin-Pn1a): located in, EXP PMID:16278100
- P86300 (Tachykinin-like peptide-III): located in, IDA PMID:15573368
- P84017 (U13-ctenitoxin-Pn1b): located in, EXP PMID:16278100
- P86305 (Tachykinin-like peptide-VIII): located in, IDA PMID:15573368
- P59367 (GAMMA-ctenitoxin-Pn1a): located in, EXP PMID:10978749
- P84093 (U20-ctenitoxin-Pn1a): located in, EXP PMID:16278100
- P86302 (Tachykinin-like peptide-V): located in, IDA PMID:15573368
- P86297 (Tachykinin-like peptide-XV): located in, IDA PMID:15573368
- P61229 (U1-ctenitoxin-Pn1a): located in, ISS
- O76201 (Omega-ctenitoxin-Pn1a): located in, EXP PMID:8446961
- P86311 (Tachykinin-like peptide-XIV): located in, IDA PMID:15573368
- P84015 (U23-ctenitoxin-Pn1a): located in, EXP PMID:16278100
- P81792 (Omega-ctenitoxin-Pn4a): located in, EXP PMID:16278100; located in, EXP PMID:8446961
- P86310 (Tachykinin-like peptide-XIII): located in, IDA PMID:15573368
- P84034 (Delta-ctenitoxin-Pn1b): located in, EXP PMID:16278100; located in, EXP PMID:14757211
- O76200 (Kappa-ctenitoxin-Pn1a): located in, EXP PMID:8446961
- P86306 (Tachykinin-like peptide-IX): located in, IDA PMID:15573368
- P86304 (Tachykinin-like peptide-VII): located in, IDA PMID:15573368
- P84018 (U13-ctenitoxin-Pn1c): located in, EXP PMID:16278100
- P84033 (U21-ctenitoxin-Pn1a): located in, EXP PMID:16278100
- P86298 (Tachykinin-like peptide-I): located in, IDA PMID:15573368
- P86307 (Tachykinin-like peptide-X): located in, IDA PMID:15573368
- P84011 (U11-ctenitoxin-Pn1b): located in, EXP PMID:16278100
- P86301 (Tachykinin-like peptide-IV): located in, IDA PMID:15573368
- P86418 (Neurotoxin PRTx26An0C3): located in, EXP PMID:16278100
- P59368 (Delta-ctenitoxin-Pn1a): located in, EXP PMID:7778132
- O76199 (Delta-ctenitoxin-Pn2c): located in, EXP PMID:19231838; located in, EXP PMID:1397265; located in, EXP PMID:16278100
